Organism: Homo sapiens
Source: CellMarker 2.0
Tissue: Bone marrow
Condition: normal

Marker genes (2):
- CD74 (CD74 molecule): experiment (PMID 35260165)
- CD79A (CD79a molecule): experiment (PMID 35260165)

Cell type: Follicular B cell, Bone marrow
Cell Ontology: CL:0000843
Papers: Hematopoietic differentiation is characterized by a transient peak of entropy at a single-cell level. BMC biology 2022 (PMID 35260165)
